methionine synthase activity
Macaca mulatta, Gene Ontology annotations

Catalysis of the reaction: (6S)-5-methyl-5,6,7,8-tetrahydrofolate + L-homocysteine = (6S)-5,6,7,8-tetrahydrofolate + L-methionine.

Identifier: GO:0008705
Synonyms: 5-methyltetrahydrofolate-homocysteine S-methyltransferase activity; cobalamin-dependent methionine synthase activity
Parent terms: is a S-methyltransferase activity
Aspect: molecular function
Evidence codes: IBA biological aspect of ancestor; IEA electronic annotation

Genes annotated directly (1):
- MTR (5-methyltetrahydrofolate-homocysteine methyltransferase): enables, IEA; IBA
